Organism: Xenopus laevis
Source: Xenbase phenotype annotations

Genes whose perturbation gives this phenotype (3):
- myh10.L (myosin, heavy chain 10, non-muscle L homeolog): morpholino injection PMID:22406140
- myh10.S (myosin, heavy chain 10, non-muscle S homeolog): morpholino injection PMID:22406140
- myo10.2.S (myosin 10, gene 2 S homeolog): morpholino injection PMID:22406140; mRNA injection PMID:22406140

Phenotype: abnormally localised mitotic spindle in epithelial cell
Abnormal location of the mitotic spindle in the epithelial cell.
Identifier: XPO:0141587
Synonyms: abnormal position of mitotic spindle in epithelial cell
